Organism: Homo sapiens
Source: ChEA3 tissue library, lung
Content: genes co-expressed with the factor in samples of this tissue

Co-expressed genes (300):
FZD4 DNAAF9 QKI SAMD4A RBMS2 AFF1 DOCK4 NUMB NR2C2 BMPR2 DENND3 PRKCE SOS2 MEF2A ARHGAP31 ARRB1 TNS1 SORT1 DOCK9 HEG1 CFLAR DENND5A PTPRB FGD4 ZHX3
SASH1 RAPH1 SYNPO CLOCK MED13L PTPN21 CLEC1A EFNB1 IL6R SHROOM4 KLF13 SYNE3 ADCY9 PARD3B PCDH12 MTMR10 USP53 DOCK6 RASIP1 TBC1D9 ZNF75A DLL4 TACC1 TEP1 LRCH1
CPEB4 CAMKK2 RSL24D1P1 EDEM1 TIMP3 ZC3H12C PALM2AKAP2 C19orf48P RABGGTB IGF2R PLXNA2 NDST1 RNF144B SETP5 LRP1 SH3D19 FCHSD2 FGD5 FRY CD93 BCL6B CDH5 RP11-807H22.6 TANC1 FLT1
CLIC4 ANO6 EVI5 LMCD1 SIK2 AHNAK PCDHGB7 NBPF19 NBPF10 CREB5 WWC2 DLC1 WDFY3 PTPRM SLC12A6 HECW2 TEK WASH5P CTTNBP2NL RPS6KA2 FBXW2 LPAR4 ERG SLCO2A1 ARAP3
GNAQ CX3CL1 PDZD2 RP11-311B14.1 ABI3BP TJP1 RCAN1 SWAP70 ADGRL4 PPFIBP1 KMT2D EP300 DSE KCNAB1 RUNX1 GARRE1 SH2B3 GRK3 GRK5 AMOTL1 KANSL1L MGAT3 EPAS1 ABI2 DST
GNB4 MYH10 PLXDC2 BEST1 EDNRB PALLD MAP3K2 CBL CABLES1 KIF1B CTD-2224J9.7 GRIA1 RERE ETS2 MTMR3 LRRC32 ADARB1 CAMTA2 TLN1 VCAM1 PICALM PBX2P1 IRAK3 MACF1 EVC
ADD1 ZMIZ1 RP5-892F13.2 BLZF2P ROBO4 HTT KHNYN SCARF1 HECTD4 JAM2 SHC3 ZCCHC14 MMRN2 C14orf132 INHBA AF013593.1 FHL5 SLC8A1 HIPK3 LMO7 H1-9P FAM107A NFAT5 N4BP1 MRTFB
RP11-685B14.3 ARHGEF40 DIP2C-AS1 ICAM1 TBC1D12 HIVEP1 AFDN IL33 ACE SLC6A4 STXBP1 WASF2 NOTCH4 COL4A3 BCL2L2 NAIP CCDC85A ARHGEF11 GALNT18 PLEKHM3 CEP95 TTC28 SEMA6A CCDC93 PRX
PTPRG CD302 SNX33 PLXND1 SRRM2 KIF13A RALGAPA2 BTBD7 RBPMS DAAM2 IQSEC1 RASAL2 LL0XNC01-131B10.2 RBMX PSEN1 KIDINS220 SCAND3 HIPK2 DNAJB4 RIPOR1 APBB2 PODXL JCAD CSF2RB PDPN
EOGT SKI SESTD1 ERC1 CGNL1 ELK4 RP11-203L2.3 RP11-378J18.10 KLF9 FARP1 RGL1 IL1R1 RAB11FIP1 PTPN12 EPB41L5 RAPGEF4 CPEB2 DKK2 PRELP COL6A6 SORBS1 CHD2 GOLGA6L5P USP12 MPDZ
CRYBA1 SLIT3 HSPG2 USP31 COL4A4 SNX30 ARHGEF10 SOX17 DENND11 EIF4A2 AC010646.3 ZZEF1 ATXN1L SIRPA PIK3CA GPR17 SHE KDR PREX2 DOCK1 NBPF14 HOOK3 MTAPP2 CERT1 FNIP2
PCDHB4 SIGLEC18P PITPNM2 NPM1P14 SPEN RAPGEF5 SAP30L DYSF JAK2 LRRC52 RP11-274B21.1 CLEC14A SNX1 LYVE1 CLIC5 DEPP1 PPP1R12B WWC3 IGF1R PFKFB2 VPS13D STAT6 ARHGAP21 CLCN6 MSRB3

Transcription factor: KLF7 (KLF transcription factor 7)
